mitochondria-associated endoplasmic reticulum membrane
Homo sapiens, miEAA, miRPathDB GO Cellular component mature

microRNAs (4):
hsa-miR-580-5p, hsa-miR-1225-3p, hsa-miR-323a-3p, hsa-miR-1233-3p
